Organism: Rattus norvegicus
Source: Gene Ontology annotations
Aspect: cellular component
Evidence codes: IBA biological aspect of ancestor; IEA electronic annotation; ISO sequence orthology; ISS sequence or structural similarity

Genes annotated directly (4):
- Asxl1 (ASXL transcriptional regulator 1): part of, IBA; IEA; ISO
- Asxl2 (ASXL transcriptional regulator 2): part of, IBA
- Asxl3 (ASXL transcriptional regulator 3): part of, IBA
- Bap1 (BRCA1 associated deubiquitinase 1): part of, ISS; IEA; ISO

GO term: PR-DUB complex
A multimeric protein complex that removes monoubiquitin from histone H2A. In Drosophila and mammals, the core of the complex is composed of Calypso/BAP1 and Asx/ASXL1, respectively.
Identifier: GO:0035517
Synonyms: Polycomb repressive deubiquitinase complex
Parent terms: is a PcG protein complex
